aromatic L-amino acid decarboxylase deficiency
Danio rerio, Alliance of Genome Resources disease annotations

An inherited metabolic disorder that is characterized by reduced production of serotonin and dopamine resulting in hypotonia, hypokinesia, ptosis oculogyric crises, and signs of autonomic dysfunction, and has material basis in autosomal recessive inheritance of homozygous or compound heterozygous mutation in the dopa decarboxylase gene (DDC) on chromosome 7p12.

Identifier: DOID:0090123
Synonyms: AADCD; AADC deficiency; aromatic amino acid decarboxylase deficiency; DDC deficiency; deficiency of aromatic-L-amino-acid decarboxylase; DOPA decarboxylase deficiency
Parent terms: is a amino acid metabolic disorder
Evidence codes: IEA electronic annotation

Associated genes (1):
- ddc (dopa decarboxylase): implicated via orthology, IEA based on DDC (Hsa), Ddc (Mmu)
